Organism: Homo sapiens
Source: miEAA, miRPathDB GO Biological process mature

microRNAs (1):
- hsa-miR-34a-5p

microRNA set: chronic inflammatory response to antigenic stimulus
